Disease: multiple endocrine neoplasia
Species: Rattus norvegicus
Database: Alliance of Genome Resources disease annotations
Description: A syndrome that is characterized by tumors in at least two endocrine glands.
Identifier: DOID:3125
Synonyms: ENDOCRINE NEOPLASIA; familial endocrine adenomatoses; familial endocrine adenomatosis; multiple endocrine adenomatoses; multiple endocrine adenomatosis; multiple endocrine adenopathies
Parent terms: is a Multiple Primary Neoplasms; is a Hereditary Neoplastic Syndromes; is a Endocrine Gland Neoplasms
Child terms with annotated genes: multiple endocrine neoplasia type 2A (2); multiple endocrine neoplasia type 4 (1); multiple endocrine neoplasia type 2B (1); multiple endocrine neoplasia type 1 (2)
Evidence codes: IAGP association of genotype and phenotype; IEA electronic annotation; IEP expression pattern

Associated genes (4):
- Ghrl (ghrelin and obestatin prepropeptide): marker, IEP PMID:26512025
- Ghsr (growth hormone secretagogue receptor): marker, IEP PMID:26512025
- Cdkn1b (cyclin-dependent kinase inhibitor 1B): implicated, IAGP PMID:12036912; IAGP PMID:17030811; IAGP (Cdkn1b<we>) PMID:12036912; 1 more
- Max (MYC associated transcriptional regulator X): implicated via orthology, IEA based on MAX (Hsa)

Further genes annotated to more specific terms (4):
- Fgf2 (fibroblast growth factor 2)
- Men1 (menin 1)
- Ret (ret proto-oncogene)
- Prlr (prolactin receptor)
